Organism: Homo sapiens
Source: Harmonizome dataset DrugBank Drug Targets
Set type: drug
Association: protein-drug associations by manual literature curation
Measurement: association by literature curation

Genes (36):
HTR1A, SLC22A3, CYP1A2, HRH1, ADRA1A, CYP2E1, DRD2, SLC6A4, DRD1, SLC22A2, HTR2C, CHRM3, KCND3, KCNH2, HTR2A, KCND2, SLC22A4, CYP2C18, ADRA1B, CYP2B6, SLC22A1, HTR6, CHRM4, CHRM5, ADRA1D,
CYP2C19, DRD5, ORM1, HTR7, ABCB1, CHRM1, SLC6A3, CYP3A7, CYP2D6, CHRM2, SLC6A2

Gene list: Imipramine
A dibenzoazepine that is 5H-dibenzo[b,f]azepine substituted by a 3-(dimethylamino)propyl group at the nitrogen atom. (Chemical Entities of Biological Interest Ontology, CHEBI_47499)
Link: http://www.drugbank.ca/drugs/DB00458
